Abnormal Liver Parenchyma Morphology MP:0008986
Mus musculus, Enrichr library MGI Mammalian Phenotype Level 4 2024

Set type: genes associated with a phenotype
Resource: http://www.informatics.jax.org/

Genes (13):
Azin1, Mfsd1, Ift88, Grn, Rdh10, Adamts3, Bcr, Krt18, Slc19a3, Lpo, Camsap3, Met, Mmut
